RAP2B (Homo sapiens): relations recorded in MSigDB transcription factor motif sets

RAP2B has its expression controlled by MEF2A; NFIL3; NHLH1; NR3C1; REPIN1; TP53.